Organism: Rattus norvegicus
Source: Gene Ontology annotations
Aspect: biological process
Evidence codes: IMP mutant phenotype

Genes annotated directly (1):
- Sv2a (synaptic vesicle glycoprotein 2a): involved in, IMP PMID:27265781

Further genes annotated to more specific terms (12):
Hrh3, Gabbr1, Abat, Htr1a, Ntsr1, P2rx7, Grik1, Htr6, Htr1b, Slc6a1, Htr2c, Trh

GO term: regulation of gamma-aminobutyric acid secretion
Any process that modulates the frequency, rate or extent of the regulated release of gamma-aminobutyric acid.
Identifier: GO:0014052
Synonyms: regulation of GABA secretion
Parent terms: is a regulation of organic acid transport; is a regulation of secretion; is a regulation of amino acid transport
Regulates: regulates gamma-aminobutyric acid secretion
Child terms with annotated genes: negative regulation of gamma-aminobutyric acid secretion (6); positive regulation of gamma-aminobutyric acid secretion (7)
